PEG10
Homo sapiens, miEAA, miRTarBase mature

microRNAs (136):
- hsa-let-7a-5p
- hsa-let-7b-5p
- hsa-let-7c-5p
- hsa-let-7d-5p
- hsa-let-7e-5p
- hsa-let-7f-5p
- hsa-let-7g-5p
- hsa-let-7i-5p
- hsa-miR-105-5p
- hsa-miR-1178-5p
- hsa-miR-122-5p
- hsa-miR-125a-5p
- hsa-miR-128-3p
- hsa-miR-1323
- hsa-miR-148b-5p
- hsa-miR-186-5p
- hsa-miR-193b-3p
- hsa-miR-202-3p
- hsa-miR-2114-3p
- hsa-miR-216a-3p
- hsa-miR-219a-2-3p
- hsa-miR-219b-3p
- hsa-miR-221-3p
- hsa-miR-27a-3p
- hsa-miR-27b-3p
- hsa-miR-299-3p
- hsa-miR-30a-5p
- hsa-miR-30b-5p
- hsa-miR-30c-5p
- hsa-miR-30d-5p
- hsa-miR-30e-5p
- hsa-miR-3150b-3p
- hsa-miR-3151-5p
- hsa-miR-3165
- hsa-miR-32-3p
- hsa-miR-323a-5p
- hsa-miR-34a-5p
- hsa-miR-34c-5p
- hsa-miR-3605-5p
- hsa-miR-3606-3p
- hsa-miR-3612
- hsa-miR-3671
- hsa-miR-3681-3p
- hsa-miR-3960
- hsa-miR-4277
- hsa-miR-4307
- hsa-miR-4310
- hsa-miR-4443
- hsa-miR-4447
- hsa-miR-4452
- hsa-miR-4458
- hsa-miR-4467
- hsa-miR-4472
- hsa-miR-4491
- hsa-miR-449a
- hsa-miR-449b-5p
- hsa-miR-4500
- hsa-miR-4522
- hsa-miR-4649-3p
- hsa-miR-4657
- hsa-miR-4689
- hsa-miR-4698
- hsa-miR-4704-5p
- hsa-miR-4719
- hsa-miR-4784
- hsa-miR-4802-5p
- hsa-miR-484
- hsa-miR-491-5p
- hsa-miR-501-3p
- hsa-miR-502-3p
- hsa-miR-513a-3p
- hsa-miR-513a-5p
- hsa-miR-513c-3p
- hsa-miR-5197-5p
- hsa-miR-545-5p
- hsa-miR-548a-5p
- hsa-miR-548ab
- hsa-miR-548ad-5p
- hsa-miR-548ae-5p
- hsa-miR-548ak
- hsa-miR-548am-5p
- hsa-miR-548ap-5p
- hsa-miR-548aq-5p
- hsa-miR-548ar-5p
- hsa-miR-548as-5p
- hsa-miR-548au-3p
- hsa-miR-548au-5p
- hsa-miR-548ay-5p
- hsa-miR-548b-5p
- hsa-miR-548bb-5p
- hsa-miR-548c-5p
- hsa-miR-548d-5p
- hsa-miR-548h-5p
- hsa-miR-548i
- hsa-miR-548j-5p
- hsa-miR-548n
- hsa-miR-548o-3p
- hsa-miR-548o-5p
- hsa-miR-548p
- hsa-miR-548w
- hsa-miR-548y
- hsa-miR-559
- hsa-miR-567
- hsa-miR-5684
- hsa-miR-607
- hsa-miR-625-3p
- hsa-miR-650
- hsa-miR-6514-5p
- hsa-miR-6515-3p
- hsa-miR-6742-5p
- hsa-miR-6758-3p
- hsa-miR-676-5p
- hsa-miR-6796-5p
- hsa-miR-6819-3p
- hsa-miR-6823-3p
- hsa-miR-6858-5p
- hsa-miR-6874-3p
- hsa-miR-6877-3p
- hsa-miR-6880-5p
- hsa-miR-6881-5p
- hsa-miR-6894-5p
- hsa-miR-7154-3p
- hsa-miR-7157-5p
- hsa-miR-7162-3p
- hsa-miR-765
- hsa-miR-766-5p
- hsa-miR-767-5p
- hsa-miR-769-3p
- hsa-miR-7847-3p
- hsa-miR-7853-5p
- hsa-miR-7974
- hsa-miR-8063
- hsa-miR-8071
- hsa-miR-8072
- hsa-miR-876-3p
- hsa-miR-98-5p
